# DMBX1 (diencephalon/mesencephalon homeobox 1)

Organism: Homo sapiens
Source: ChEA3 tissue library, ovary
Content: genes co-expressed with the factor in samples of this tissue

Co-expressed genes (300):
PLAC9, TGFB3, DIO3, RP1-137F1.3, RP11-49P4.7, TMEM132E, RP11-496I2.4, PCDHB18P, FOXP4, RTN4R, KCNC1, RP11-736N17.11, TREX2, CFL1P3, TPBGL, RP11-516A11.1, DUOXA1, CGB1, MXRA5Y, FOXD4, PCDHA2, LETM1P2, ATP2B3, CD248, RP11-496I2.7,
LHX1, CMTM5, GRK1, ALX4, ZNF653, VN1R25P, ROR2, RP11-697E2.12, RP13-177J6.4, IGLL1, KDELR1, C1QL4, TRIL, C1QTNF4, RP11-262M14.2, GRIK4, RP11-252I14.1, PPP2R3B, RP11-6B6.3, LGI3, SLC22A12, RP11-424E7.3, TTC7B, MGAT4EP, NRXN2,
SAMD11, RP11-34P13.16, RP11-66N11.6, RP11-9L18.2, GLI2, AC005336.5, DUSP7, MS4A4E, SETP1, RP11-158D2.1, OR4A11P, RP11-336N8.2, RP11-609L23.2, KRABD3, SAP18P2, C1orf35, CTRL, AC002075.4, GSTT4, CTD-2122P11.1, OR2V1, SFR1P1, RPL23AP80, CTA-326K9.1, KRT8P3,
RPS7P12, RP11-679I18.4, TAF9BP2, SETP7, PFN3, RPS27P29, EBAG9P1, FGD1, UBE2L4, HNRNPDLP2, RP11-419M24.1, SLC19A4P, AC005086.2, AC108059.4, AC007064.22, FDPSP4, VN2R3P, RPLP2P1, PLEKHA7, DHX30, ZNF385A, RP5-994D16.11, AC002310.10, FOXD4L1, OR7E31P,
RP11-646E18.3, MIX23P5, KCNMB4, PCDH8, CICP2, YAP1P2, RP1-308E4.1, RP11-215D10.1, HNRNPA3P1, AC112497.1, CEP72, RPL12P21, AP000344.4, ANKRD53, RAX2, NHLRC4, BRI3P1, RP5-961K14.2, PCDHB9, GARS1P1, RP5-849H19.2, TCF3, SLAMF7, EFCC1, FOXG1,
DNAJC19P8, RP11-341D18.5, SAR1AP1, VWFP1, RP11-670N15.2, GPRC5B, CBX5P1, NPB, AC093106.6, THOC6, ACP4, CD8B2, RAD1P1, APC2, SIX6, AC004840.8, PDIA4, MARK2, CDCA4P1, AC087163.2, MTATP8P1, AC002398.9, RP11-417N10.5, AC009336.19, HSPE1P27,
AL034550.1, RP11-179A10.2, AC010975.2, PNRC2P1, RP11-30L15.4, RP11-123N4.4, TRBV5-6, PRRT4, CPXM1, RPL29P12, WBP1LP4, OCSTAMP, AC009967.3, OR4N1P, ZNF618, ARX, GPR20, ZDHHC22, CCNF, ATP5MC1P1, RP11-46I1.2, RP11-397J20.1, SLC29A4P2, TRGC1, ARMC5,
AC007389.1, RP11-335E8.1, NAA60, RPS27P23, ZNF786, RP11-393I2.2, DNAAF5, ACRBP, MAMLD1, CREBBP, LRRC4B, RP11-534L20.4, PTMS, KRTAP5-4, GLIS2, CTB-180A7.8, ATOH7, LRRTM1, ZNF648, TCEA2, POMC, MLST8, FLRT1, RP11-87O11.1, SLAMF9,
SERPINB13, YPEL2, AP002884.2, AGGF1P1, C10orf105, CHRNA1, RP11-430C1.2, CHAF1A, PAX2, DMRT3, RP11-308D16.2, SPSB3, TECPR2, ZNF239, KLHDC1, LLGL1, MTATP8P2, RALGPS2, CACNG5, OGFOD1P1, UCN2, ZNF425, RP11-255B23.1, ZNF843, FOXO3B,
TLE2, WDR86, ZAR1L, IGFBP5, RP11-12A20.4, FXNP1, VAX2, SLC26A8, KRT17P3, TKFC, PMS2P5, SEMA3G, CRIPTO, RP11-293B7.1, XKR3, OR5P4P, HLA-DPA2, AC092162.2, RP11-173G21.1, PDK2, ADAMTS10, BCORL1, TLE5, SLC4A9, MTCO2P8,
KCNH2, FAM43B, ZNF703, RP11-325L12.3, MAPK8IP3, ZNF646, CLNS1AP1, RP11-114M5.1, CNTN2, RPL7P10, MMS22L, CENPVL3, SYT2, ZNF212, DRC7, AC000095.9, AP000593.5, PRKACG, TLN2, RASL10B, RP11-552E4.5, FAM227B, PCDHGB1, POLR2A, EMILIN3,
HOXD13, ADARB2, RHBDL3, COQ4, LURAP1, ZBTB12, UNC93B6, PDZD4, TNRC18, GDF5, AC009065.1, EBLN1, TTC34, GSTP1P1, VASN, TCF7L1, INTS5, NOP56P3, TBX5, HSFY2, RP13-395E19.2, RP11-747H12.4, RP5-933K21.2, RP11-339B9.1, ANKRD16
